Organism: Homo sapiens
Source: Comparative Toxicogenomics Database

Marker or mechanism genes (8):
- CYP1A1 (cytochrome P450 family 1 subfamily A member 1): PMID 26988683
- KCNE1 (potassium voltage-gated channel subfamily E regulatory subunit 1): PMID 14510655, 18329740, 9354802
- KCNE2 (potassium voltage-gated channel subfamily E regulatory subunit 2): PMID 10219239, 10984545, 14510655
- KCNH2 (potassium voltage-gated channel subfamily H member 2): PMID 11741928, 12070109, 14510655, 15043509, 15213294
- KCNQ1 (potassium voltage-gated channel subfamily Q member 1): PMID 10868744, 14510655, 15028050, 17467628, 18329740
- POMC (proopiomelanocortin): PMID 19931775
- PTEN (phosphatase and tensin homolog): PMID 21097842
- SCN5A (sodium voltage-gated channel alpha subunit 5): PMID 10627139, 12208804, 12796143, 14510655, 16301357

Disease: Long QT Syndrome
Identifier: MESH:D008133
